Organism: Homo sapiens
Source: miEAA, NPInter mature

microRNAs (1):
hsa-miR-106a-3p

microRNA set: RP11-89N17.4
